GO term: fungal-type cell wall beta-glucan metabolic process
Species: Candidozyma auris
Database: Gene Ontology annotations
Description: The chemical reactions and pathways involving beta-glucans, compounds composed of glucose residues linked by beta-D-glucosidic bonds, found in the walls of fungal cells.
Identifier: GO:0070879
Synonyms: fungal-type cell wall beta-glucan metabolism
Parent terms: is a cell wall beta-glucan metabolic process; is a fungal-type cell wall polysaccharide metabolic process; part of fungal-type cell wall biogenesis
Child terms with annotated genes: ascospore wall beta-glucan metabolic process (1); fungal-type cell wall beta-glucan biosynthetic process (3); fungal-type cell wall (1->3)-beta-D-glucan metabolic process (3)
Aspect: biological process
Evidence codes: IEA electronic annotation

Genes annotated directly (1):
- XOG1 (glucan 1,3-beta-glucosidase): acts upstream of or within, IEA

Further genes annotated to more specific terms (3):
B9J08_000384, FKS1, PGA4
